# Severe intellectual disability (part 2 of 2)

Organism: Homo sapiens
Source: Human Phenotype Ontology gene annotations

Severe intellectual disability (ID) is defined as a type of ID characterized by severely sub-average adaptive functioning and intellectual functioning, with an intelligence quotient (IQ) the range of 20-34.

Genes with this phenotype in their diseases, continued:
- RFT1: RFT1-congenital disorder of glycosylation (OMIM:612015, 3/3)
- NDE1: NDE1-related microhydranencephaly (OMIM:605013, 2/2)
- COG5: COG5-CDG (ORPHA:263487, frequent)
- NOTCH3: autosomal recessive cerebral arteriopathy with subcortical infarcts and leukoencephalopathy 1 (OMIM:621295, 1/1)
- RTTN: Microcephalic cortical malformations-short stature due to RTTN deficiency (ORPHA:468631, frequent)
- MBTPS2: BRESEK syndrome (ORPHA:85284, very frequent)
- KIF14: microcephaly 20, primary, autosomal recessive (OMIM:617914, 5/6); Autosomal recessive primary microcephaly (ORPHA:2512, very frequent)
- ACSL4: Alport syndrome-intellectual disability-midface hypoplasia-elliptocytosis syndrome (ORPHA:86818, very frequent)
- SLC6A17 (solute carrier family 6 member 17): intellectual developmental disorder, autosomal recessive 48 (OMIM:616269, 3/3); Progressive essential tremor-speech impairment-facial dysmorphism-intellectual disability-abnormal behavior syndrome (ORPHA:457212, frequent)
- CEP85L: Posterior-predominant lissencephaly-broad flat pons and medulla-midline crossing defects syndrome (ORPHA:572013, very frequent)
- MCPH1: Autosomal recessive primary microcephaly (ORPHA:2512, very frequent)
- PLEKHG2: leukodystrophy and acquired microcephaly with or without dystonia; (OMIM:616763)
- POMT1: muscular dystrophy-dystroglycanopathy (congenital with brain and eye anomalies), type A1 (OMIM:236670); Congenital muscular dystrophy with intellectual disability (ORPHA:370968, occasional); muscular dystrophy-dystroglycanopathy (congenital with impaired intellectual development), type B, 1 (OMIM:613155, 5/5)
- RAB18: Micro syndrome (ORPHA:2510, very frequent)
- MGAT2: MGAT2-congenital disorder of glycosylation (OMIM:212066, 2/2)
- ATRX: intellectual disability-hypotonic facies syndrome, X-linked, 1 (OMIM:309580)
- KCNH1: Temple-Baraitser syndrome (OMIM:611816, 5/5); Zimmermann-Laband syndrome 1 (OMIM:135500, 6/6); Temple-Baraitser syndrome (ORPHA:420561, frequent)
- PIGV: hyperphosphatasia with impaired intellectual development syndrome 1 (OMIM:239300); Hyperphosphatasia-intellectual disability syndrome (ORPHA:247262, occasional)
- SMARCA4: Coffin-Siris syndrome (ORPHA:1465, frequent)
- KICS2: autosomal recessive intellectual developmental disorder 83 (OMIM:621100, 2/2)
- PHYH: Adult Refsum disease (ORPHA:773, frequent)
- NIPBL: Cornelia de Lange syndrome (ORPHA:199, very frequent)
- SNAP29 (synaptosome associated protein 29): CEDNIK syndrome (OMIM:609528)
- CC2D1A: intellectual developmental disorder, autosomal recessive 3 (OMIM:608443, 20/20)
- KRAS: cardiofaciocutaneous syndrome 1 (OMIM:115150, 1/1)
- PPIL1 (peptidylprolyl isomerase like 1): pontocerebellar hypoplasia, type 14 (OMIM:619301, 9/9)
- TBC1D23: pontocerebellar hypoplasia, type 11 (OMIM:617695, 7/7)
- SLC12A2: Kilquist syndrome (OMIM:619080, 1/1)
- MACF1: lissencephaly 9 with complex brainstem malformation (OMIM:618325, 9/9); Posterior-predominant lissencephaly-broad flat pons and medulla-midline crossing defects syndrome (ORPHA:572013, very frequent)
- LMAN2L: intellectual developmental disorder, autosomal recessive 52 (OMIM:616887, 7/7)
- TOR1A: arthrogryposis multiplex congenita 5 (OMIM:618947, 3/4)
- MPDU1: MPDU1-CDG (ORPHA:79323, very frequent)
- SMARCC2: Coffin-Siris syndrome (ORPHA:1465, frequent)
- RAB3GAP1 (RAB3 GTPase activating protein catalytic subunit 1): Martsolf Syndrome 2 (OMIM:619420, 1/1); Micro syndrome (ORPHA:2510, very frequent)
- CNTNAP2: CNTNAP2-related developmental and epileptic encephalopathy (ORPHA:163681, frequent)
- PLAA: neurodevelopmental disorder with progressive microcephaly, spasticity, and brain anomalies (OMIM:617527, 7/7)
- CACNA1D: Primary hyperaldosteronism-seizures-neurological abnormalities syndrome (ORPHA:369929, frequent)
- CPLX1: Wolf-Hirschhorn syndrome (ORPHA:280, very frequent); Wolf-Hirschhorn syndrome (OMIM:194190)
- AKT3: Hemimegalencephaly (ORPHA:99802, occasional)
- ACO2: infantile cerebellar-retinal degeneration (OMIM:614559, 8/8)
- RAD21: Cornelia de Lange syndrome (ORPHA:199, very frequent)
- UQCRQ: mitochondrial complex III deficiency nuclear type 4 (OMIM:615159, 20/20)
- LINGO1: intellectual developmental disorder, autosomal recessive 64 (OMIM:618103, 5/5)
- GABBR2: neurodevelopmental disorder with poor language and loss of hand skills (OMIM:617903, 1/1)
- ANKLE2 (ankyrin repeat and LEM domain containing 2): Autosomal recessive primary microcephaly (ORPHA:2512, very frequent)
- CCNK: intellectual developmental disorder with hypertelorism and distinctive facies (OMIM:618147, 3/4)
- CEP152: Autosomal recessive primary microcephaly (ORPHA:2512, very frequent)
- STAT3: Isolated permanent neonatal diabetes mellitus (ORPHA:99885, occasional)
- GNPAT: rhizomelic chondrodysplasia punctata type 2 (OMIM:222765, 1/1)
- FKRP (fukutin related protein): muscular dystrophy-dystroglycanopathy (congenital with brain and eye anomalies), type A1 (OMIM:236670); Congenital muscular dystrophy with intellectual disability (ORPHA:370968, occasional)
- STIL: microcephaly 7, primary, autosomal recessive (OMIM:612703, 3/3); Autosomal recessive primary microcephaly (ORPHA:2512, very frequent)
- DCHS1: Cerebrofacioarticular syndrome (ORPHA:314679, occasional)
- POMT2: muscular dystrophy-dystroglycanopathy (congenital with brain and eye anomalies), type A1 (OMIM:236670); Congenital muscular dystrophy with intellectual disability (ORPHA:370968, occasional); muscular dystrophy-dystroglycanopathy (congenital with brain and eye anomalies), type A2 (OMIM:613150); 1 more
- OTUD6B: intellectual developmental disorder with dysmorphic facies, seizures, and distal limb anomalies (OMIM:617452, 12/12); Early-onset seizures-distal limb anomalies-facial dysmorphism-global developmental delay syndrome (ORPHA:505237, very frequent)
- SRPK3: intellectual developmental disorder, X-linked 114 (OMIM:301134, 2/8)
- FLVCR1: neurodevelopmental disorder with microcephaly, absent speech, and hypotonia (OMIM:621060, 1/1)
- STAG1: STAG1-related intellectual disability-facial dysmorphism-gastroesophageal reflux syndrome (ORPHA:502434, occasional)
- ARX: corpus callosum agenesis-abnormal genitalia syndrome (OMIM:300004); intellectual disability, X-linked, with or without seizures, ARX-related (OMIM:300419, 3/3); Corpus callosum agenesis-abnormal genitalia syndrome (ORPHA:2508, very frequent)
- LRRC8C: telangiectasia, impaired intellectual development, microcephaly, metaphyseal dysplasia, eye abnormalities, and short stature (OMIM:621056, 1/1)
- ZNHIT3 (zinc finger HIT-type containing 3): PEHO syndrome (ORPHA:2836, very frequent)
- TMEM163: leukodystrophy, hypomyelinating, 25 (OMIM:620243, 1/4)
- C2CD3: orofaciodigital syndrome type 14 (OMIM:615948, 1/1)
- RBMX: Severe X-linked intellectual disability, Gustavson type (ORPHA:3078, frequent)
- RAB3GAP2: Martsolf syndrome 1 (OMIM:212720, 2/2); Warburg micro syndrome 2 (OMIM:614225); Micro syndrome (ORPHA:2510, very frequent)
- GRIN1: Bilateral generalized polymicrogyria (ORPHA:208447, frequent); neurodevelopmental disorder with or without hyperkinetic movements and seizures, autosomal recessive (OMIM:617820, 2/2); neurodevelopmental disorder with or without hyperkinetic movements and seizures, autosomal dominant (OMIM:614254, 4/4)
- ARG1: Argininemia (ORPHA:90, very frequent)
- RNU4-2: neurodevelopmental disorder with hypotonia, brain anomalies, distinctive facies, and absent language (OMIM:620851, 4/5)
- RNF2: Luo-Schoch-Yamamoto syndrome (OMIM:619460, 2/2)
- MTOR (mechanistic target of rapamycin kinase): Hemimegalencephaly (ORPHA:99802, occasional)
- PGAP1: intellectual disability, autosomal recessive 42 (OMIM:615802, 2/2)
- PEX7: Adult Refsum disease (ORPHA:773, frequent)
- PIGF: onychodystrophy, osteodystrophy, impaired intellectual development, and seizures syndrome (OMIM:619356, 2/2)
- PAK1: intellectual developmental disorder with macrocephaly, seizures, and speech delay (OMIM:618158, 2/2)
- GLI2 (GLI family zinc finger 2): holoprosencephaly 9 (OMIM:610829, 1/4)
- IQSEC2 (IQ motif and Sec7 domain ArfGEF 2): Severe intellectual disability-progressive postnatal microcephaly-midline stereotypic hand movements syndrome (ORPHA:397933, frequent)
- TUSC3 (tumor suppressor candidate 3): intellectual developmental disorder, autosomal recessive 7 (OMIM:611093, 2/2)
- WDR62: microcephaly 2, primary, autosomal recessive, with or without cortical malformations (OMIM:604317, 7/9); Autosomal recessive primary microcephaly (ORPHA:2512, very frequent)
- ZNF407: short stature, impaired intellectual development, microcephaly, hypotonia, and ocular anomalies (OMIM:619557, 1/2)
- CDK6: Autosomal recessive primary microcephaly (ORPHA:2512, very frequent)
- MAB21L1: Cerebello-oculo-facio-genital syndrome (ORPHA:495875, frequent)
- SUCLG1 (succinate-CoA ligase GDP/ADP-forming subunit alpha): mitochondrial DNA depletion syndrome 9 (OMIM:245400, 1/1)
- ELFN1: Dursun-Ozgul neurodevelopmental syndrome (OMIM:621344, 6/6)
- MFSD2A (MFSD2 lysolipid transporter A, lysophospholipid): microcephaly 15, primary, autosomal recessive (OMIM:616486, 3/3); Autosomal recessive primary microcephaly (ORPHA:2512, very frequent)
- NELFA: Wolf-Hirschhorn syndrome (ORPHA:280, very frequent)
- MEF2C: 5q14.3 microdeletion syndrome (ORPHA:228384, very frequent); neurodevelopmental disorder with hypotonia, stereotypic hand movements, and impaired language (OMIM:613443, 6/6)
- PAK3: intellectual developmental disorder, X-linked 30 (OMIM:300558, 2/2)
- TELO2: TELO2-related intellectual disability-neurodevelopmental disorder (ORPHA:488642, very frequent)
- APC2: cortical dysplasia, complex, with other brain malformations 10 (OMIM:618677, 12/12); Sotos syndrome (ORPHA:821, occasional)
- ASXL1: Bohring-Opitz syndrome (ORPHA:97297, frequent)
- TAF13: Autosomal recessive primary microcephaly (ORPHA:2512, very frequent)
- SMC3: Cornelia de Lange syndrome (ORPHA:199, very frequent)
- CRNKL1: progressive microcephaly with simplified gyral pattern and cerebellar hypoplasia (OMIM:621436, 1/1)
- POGZ: White-Sutton syndrome (ORPHA:468678, occasional)
- TIMM50 (translocase of inner mitochondrial membrane 50): 3-methylglutaconic aciduria type 9 (OMIM:617698, 4/4); 3-methylglutaconic aciduria type 9 (ORPHA:505216, very frequent)
- TMX2: neurodevelopmental disorder with microcephaly, cortical malformations, and spasticity (OMIM:618730, 8/8)
- KLC4: early-childhood-onset neurodegeneration with retinitis pigmentosa, sensorineural hearing loss, and demyelinating peripheral neuropathy (OMIM:621129, 1/1)
- POMGNT1 (protein O-linked mannose N-acetylglucosaminyltransferase 1 (beta 1,2-)): muscular dystrophy-dystroglycanopathy (congenital with brain and eye anomalies), type A3 (OMIM:253280)
- SON: ZTTK syndrome (OMIM:617140, 1/1); ZTTK syndrome (ORPHA:500150, frequent)
- MAN1B1: MAN1B1-CDG (ORPHA:397941, occasional)
- BAIAP2 (BAR/IMD domain containing adaptor protein 2): developmental and epileptic encephalopathy 120 (OMIM:621468, 2/6)
- CDK5RAP2: Autosomal recessive primary microcephaly (ORPHA:2512, very frequent)
- ARFGEF2: periventricular heterotopia with microcephaly, autosomal recessive (OMIM:608097)
- KNL1: Autosomal recessive primary microcephaly (ORPHA:2512, very frequent)
- NACC1: Severe neurodevelopmental disorder with feeding difficulties-stereotypic hand movement-bilateral cataract (ORPHA:500545, frequent)
- COPB1: Baralle-Macken syndrome (OMIM:619255, 6/6)
- WASF1: neurodevelopmental disorder with absent language and variable seizures (OMIM:618707, 5/5)
- PGBD5: neurodevelopmental disorder with seizures, hypotonia, and variable spasticity (OMIM:621482, 10/10)
- KAT6A: KAT6-related intellectual disability-craniofacial anomalies-cardiac defects syndrome (ORPHA:457193, very frequent)
- ABCC8: Isolated permanent neonatal diabetes mellitus (ORPHA:99885, occasional)
- BRAF (B-Raf proto-oncogene, serine/threonine kinase): cardiofaciocutaneous syndrome 1 (OMIM:115150, 1/1)
- UBE2A: X-linked intellectual disability, Nascimento type (ORPHA:163956, frequent)
- DNMT3A (DNA methyltransferase 3 alpha): Tatton-Brown-Rahman syndrome (ORPHA:404443, occasional)
- SUOX (sulfite oxidase): isolated sulfite oxidase deficiency (OMIM:272300, 1/1)
- HMGCL: 3-hydroxy-3-methylglutaric aciduria (ORPHA:20, occasional)
- CDC40: pontocerebellar hypoplasia, type 15 (OMIM:619302, 9/9)
- MBD5: intellectual developmental disorder, autosomal dominant 1 (OMIM:156200, 1/1); 2q23.1 microdeletion syndrome (ORPHA:228402, very frequent)
- GAMT: Guanidinoacetate methyltransferase deficiency (ORPHA:382, frequent); guanidinoacetate methyltransferase deficiency (OMIM:612736, 5/5)
- KDM6B: neurodevelopmental disorder with coarse facies and mild distal skeletal abnormalities (OMIM:618505, 1/1)
- LARP7: microcephalic primordial dwarfism, Alazami type (OMIM:615071, 9/9); Alazami syndrome (ORPHA:319671, very frequent)
- FKTN: Congenital muscular dystrophy, Fukuyama type (ORPHA:272, very frequent); muscular dystrophy-dystroglycanopathy (congenital with brain and eye anomalies), type A1 (OMIM:236670)
- SPTBN4: neurodevelopmental disorder with hypotonia, neuropathy, and deafness (OMIM:617519, 5/5)
- RAB5IF: craniofacial dysmorphism, skeletal anomalies, and impaired intellectual development syndrome 2 (OMIM:616994, 1/1)
- SIN3A: chromosome 15q24 deletion syndrome (OMIM:613406, 1/1)
- RPL10: X-linked intellectual disability-cerebellar hypoplasia-spondylo-epiphyseal dysplasia syndrome (ORPHA:459070, very frequent)
- L2HGDH: L-2-hydroxyglutaric aciduria (ORPHA:79314, very frequent)
- BRF1: Cerebellar-facial-dental syndrome (ORPHA:444072, occasional)
- PIGW: Hyperphosphatasia-intellectual disability syndrome (ORPHA:247262, occasional)
- AP4E1: hereditary spastic paraplegia 51 (OMIM:613744, 10/10); Severe intellectual disability and progressive spastic paraplegia (ORPHA:280763, very frequent)
- KAT5: neurodevelopmental disorder with dysmorphic facies, sleep disturbance, and brain abnormalities (OMIM:619103, 3/3)
- FGFRL1: Wolf-Hirschhorn syndrome (OMIM:194190)
- KIF5C: complex cortical dysplasia with other brain malformations 2 (OMIM:615282, 1/1)
- DYM: Dyggve-Melchior-Clausen disease (ORPHA:239, frequent)
- MED16: Guillouet-Gordon syndrome (OMIM:621220, 2/2)
- YY1: Gabriele-de Vries syndrome (ORPHA:506358, occasional)
- EML1: band heterotopia of brain (OMIM:600348, 3/3)
- NAV3: neurodevelopmental disorder with poor or absent speech, dysmorphic facies, and behavioral abnormalities (OMIM:621182, 3/11)
- BCORL1: Shukla-Vernon syndrome (OMIM:301029, 2/2)
- PRUNE1: PRUNE1-related neurological syndrome (ORPHA:544469, very frequent)
- NRXN1: Pitt-Hopkins-like syndrome 2 (OMIM:614325)
- RNU6ATAC: Mendez-Johnson immunoneurologic syndrome (OMIM:621585, 1/1)
- CTSD: neuronal ceroid lipofuscinosis 10 (OMIM:610127, 1/1)
- PPP1R15B: Primary microcephaly-mild intellectual disability-young-onset diabetes syndrome (ORPHA:391408, occasional); microcephaly, short stature, and impaired glucose metabolism 2 (OMIM:616817)
- TFE3: intellectual developmental disorder, X-linked, syndromic, with pigmentary mosaicism and coarse facies (OMIM:301066, 5/5)
- PHF6: Borjeson-Forssman-Lehmann syndrome (OMIM:301900)
- ACTL6B: intellectual developmental disorder with severe speech and ambulation defects (OMIM:618470, 10/10)
- NKX2-5: hypothyroidism, congenital, nongoitrous, 5 (OMIM:225250); Athyreosis (ORPHA:95713, frequent); Thyroid ectopia (ORPHA:95712, frequent)
- DYRK1A: DYRK1A-related intellectual disability syndrome (OMIM:614104, 1/1)
- FCSK: congenital disorder of glycosylation with defective fucosylation 2 (OMIM:618324, 2/2)
- NAGA: alpha-N-acetylgalactosaminidase deficiency type 1 (OMIM:609241); Alpha-N-acetylgalactosaminidase deficiency type 1 (ORPHA:79279, very frequent)
- CENPE (centromere protein E): Autosomal recessive primary microcephaly (ORPHA:2512, very frequent)
- ITPR1: aniridia-cerebellar ataxia-intellectual disability syndrome (OMIM:206700, 1/1)
- GNB5: GNB5-related intellectual disability-cardiac arrhythmia syndrome (ORPHA:542306, frequent)
- CUL3: neurodevelopmental disorder with or without autism or seizures (OMIM:619239, 1/2)
- WDR11 (WD repeat domain 11): intellectual developmental disorder, autosomal recessive 78 (OMIM:620237, 1/6)
- RNU2-2: developmental and epileptic encephalopathy 119 (OMIM:621304, 6/8)
- PLP1: Pelizaeus-Merzbacher disease, connatal form (ORPHA:280210, very frequent); Pelizaeus-Merzbacher disease, transitional form (ORPHA:280224, frequent)
- SYNGAP1: SYNGAP1-related developmental and epileptic encephalopathy (ORPHA:544254, frequent)
- EEF1A2: autosomal dominant intellectual developmental disorder 38 (OMIM:616393, 2/2)
- NEU1: Juvenile sialidosis type 2 (ORPHA:93399, very rare)
- AHSG (alpha 2-HS glycoprotein): alopecia-intellectual disability syndrome 1 (OMIM:203650, 7/7)
- FTCD (formimidoyltransferase cyclodeaminase): Formiminoglutamic aciduria (ORPHA:51208, occasional)
- IQSEC1: intellectual developmental disorder with short stature and behavioral abnormalities (OMIM:618687, 5/5)
- GNAO1: neurodevelopmental disorder with involuntary movements (OMIM:617493, 4/4)
- SLC35A3: Autism spectrum disorder-epilepsy-arthrogryposis syndrome (ORPHA:370943, occasional)
- GOT2: developmental and epileptic encephalopathy, 82 (OMIM:618721, 4/4)
- ATIC: AICA-ribosiduria (ORPHA:250977, very frequent)
- TMEM107: orofaciodigital syndrome 16 (OMIM:617563)
- KCNJ6 (potassium inwardly rectifying channel subfamily J member 6): Keppen-Lubinsky syndrome (OMIM:614098)
- L1CAM: Hydrocephalus with stenosis of the aqueduct of Sylvius (ORPHA:2182, very frequent)
- SCN2A: developmental and epileptic encephalopathy, 11 (OMIM:613721, 1/1)
- PGAP3: Hyperphosphatasia-intellectual disability syndrome (ORPHA:247262, occasional)
- PIGY: Hyperphosphatasia-intellectual disability syndrome (ORPHA:247262, occasional)
- SCN1A: developmental and epileptic encephalopathy, 6A (OMIM:607208, 3/7)
- CAMK2G: intellectual developmental disorder 59 (OMIM:618522, 1/1)
- SEMA5A: Monosomy 5p syndrome (ORPHA:281, very frequent)
- SEL1L: neurodevelopmental disorder with hypotonia, poor growth, dysmorphic facies, and agammaglobulinemia (OMIM:621068, 5/5); progressive ataxia absent speech neurodevelopmental disorder with poor growth and dysmorphic facies (OMIM:621067, 4/4)
- ACER3: alkaline ceramidase 3 deficiency (OMIM:617762, 2/2)
- SLC35C1 (solute carrier family 35 member C1): leukocyte adhesion deficiency type II (OMIM:266265, 2/2); Leukocyte adhesion deficiency type II (ORPHA:99843, frequent)
- MCM7: Autosomal recessive primary microcephaly (ORPHA:2512, very frequent)
- SNX14: Intellectual disability-coarse face-macrocephaly-cerebellar hypotrophy syndrome (ORPHA:397709, very frequent)
- PCNA: PCNA-related progressive neurodegenerative photosensitivity syndrome (ORPHA:438134, occasional)
- UBTF: Childhood-onset motor and cognitive regression syndrome with extrapyramidal movement disorder (ORPHA:500180, frequent)
- THOC2: X-linked intellectual disability-short stature-overweight syndrome (ORPHA:457240, occasional)
- ARHGEF9: developmental and epileptic encephalopathy, 8 (OMIM:300607, 1/1)
- INTS11: neurodevelopmental disorder with motor and language delay, ocular defects, and brain abnormalities (OMIM:620428, 13/13)
- TTI2 (TELO2 interacting protein 2): Severe intellectual disability-short stature-behavioral abnormalities-facial dysmorphism syndrome (ORPHA:391307, very frequent); intellectual developmental disorder, autosomal recessive 39 (OMIM:615541, 3/3)
- GLI3: Acrocallosal syndrome (ORPHA:36, very frequent)
- GRIN2A: Early-onset epileptic encephalopathy and intellectual disability due to GRIN2A mutation (ORPHA:289266, frequent)
- WIPI2 (WD repeat domain, phosphoinositide interacting 2): intellectual developmental disorder with short stature and variable skeletal anomalies (OMIM:618453)
- ARID2: Coffin-Siris syndrome 6 (OMIM:617808, 1/2); Coffin-Siris syndrome (ORPHA:1465, frequent)
- COLGALT1 (collagen beta(1-O)galactosyltransferase 1): brain small vessel disease 3 (OMIM:618360, 1/2)
- ADCY5: neurodevelopmental disorder with hyperkinetic movements and dyskinesia (OMIM:619651, 4/5)
- ASPM: Autosomal recessive primary microcephaly (ORPHA:2512, very frequent)
- CA2: Osteopetrosis with renal tubular acidosis (ORPHA:2785, occasional)
- KLF13: chromosome 15q13.3 microdeletion syndrome (OMIM:612001, 3/18)
- PSMB1: neurodevelopmental disorder with microcephaly, hypotonia, and absent language (OMIM:620038, 2/2)

Genes in whose patients this phenotype was looked for and not seen (2):
- MPV17 (mitochondrial inner membrane protein MPV17): mitochondrial DNA depletion syndrome 6 (hepatocerebral type) (OMIM:256810, 0/4)
- ZFX (zinc finger protein X-linked): intellectual developmental disorder, X-linked, syndromic 37 (OMIM:301118, 0/13)

Identifier: HP:0010864
Synonyms: Early and severe mental retardation; Intellectual disability, severe; Mental retardation, severe; Severe mental retardation
Parent terms: is a Intellectual disability
